Transcription factor: TWIST1 (twist family bHLH transcription factor 1) (part 1 of 3)
Species: Homo sapiens
Database: UniBind robust binding sites
Method: ChIP-seq peaks with a well-placed motif match, within 1000 bases of a transcription start site; from most of the collection's experiments

Genes with a site, most supported first (8147):
ENSG00000272438, AL645608.2, ISG15, AL645608.1, ENSG00000217801, AL645608.8, MIR429, MIR200A, AL390719.2, SCNN1D, ACAP3, AL139287.1, ATAD3A, NADK, GNB1, PRKCZ, SKI, AL589739.1, MORN1, RER1, MEGF6, ENSG00000227589, TP73, GFOD3P, LRRC47,
CEP104, DFFB, ENSG00000289893, KCNAB2, ICMT, ICMT-DT, ACOT7, PLEKHG5, NOL9, TAS1R1, KLHL21, THAP3, CAMTA1, PARK7, RPL27P3, GPR157, PIK3CD-AS2, CTNNBIP1, TMEM274P, KIF1B, PGD, AL354956.1, UBIAD1, MAD2L2, MTHFR,
NPPA, ENSG00000275915, RNU5E-4P, KIAA2013, MIIP, TNFRSF1B, MIR7846, AC254633.1, CFAP107, PRDM2, KAZN, TMEM51, TMEM51-AS1, SPEN, SPEN-AS1, HSPB7, ENSG00000291077, FBXO42, NBPF1, BX284668.6, ENSG00000290122, MFAP2, AL049569.1, RCC2, ENSG00000290096,
ENSG00000280222, ENSG00000230035, IFFO2, ENSG00000158747, MICOS10, MICOS10-DT, ENSG00000270136, VWA5B1, CAMK2N1, ENSG00000289402, SH2D5, AL663074.1, MIR1256, RAP1GAP, USP48, HSPG2, ENSG00000283234, LINC00339, LINC01635, ENSG00000289694, EPHB2, ENSG00000289014, LUZP1, TCEA3, E2F2,
ENSG00000235052, ID3, MDS2, LOC107984928, PITHD1, ELOA-AS1, GALE, HMGCL, PNRC2, ENSG00000232298, RPL26P8, CLIC4, MACO1, AL031280.1, PAQR7, STMN1, MIR3917, PAFAH2, EXTL1, SH3BGRL3, DHDDS, HMGN2, LOC124904769, ARID1A, PIGV,
NR0B2, SLC9A1, WDTC1, ENSG00000224311, SYTL1, MAP3K6, GPR3, FAM76A, AL020997.5, STX12, AL020997.2, PPP1R8, ENSG00000286433, EYA3, AL353622.2, SESN2, TRNAU1AP, SNHG12, SNORA16A, TAF12, ENSG00000229388, YTHDF2, EPB41, AL357500.1, SRSF4,
LINC01778, LOC400748, RN7SL371P, SERINC2, COL16A1, ADGRB2, AL136115.3, TMEM39B, AL445248.1, CCDC28B, MTMR9LP, HDAC1, AL109945.1, BSDC1, AC114489.1, NHSL3, S100PBP, YARS1, FNDC5, RNF19B, TRIM62, ZMYM6, ZMYM1, ENSG00000271741, SFPQ,
ZMYM4, ENSG00000236274, NCDN, KIAA0319L, CLSPN, AGO1, TRAPPC3, MAP7D1, STK40, AC117945.1, LOC124904023, GRIK3, ZC3H12A, LITATS1, MIR6732, EPHA10, MANEAL, YRDC, C1orf122, INPP5B, SF3A3, FHL3, LINC01343, NT5C1A, HPCAL4,
MFSD2A, PPT1, SMAP2, ZFP69B, ZFP69B-DT, SLFNL1, EDN2, HIVEP3, ZMYND12, PPCS, ENSG00000288955, ELOVL1, ENSG00000288772, KDM4A, ENSG00000284989, ARTN, ATP6V0B, ENSG00000285649, TMEM53, ARMH1, RNU5F-1, PLK3, UROD, HECTD3, ZSWIM5,
TESK2, ENSG00000288208, AKR1A1, NASP, ENSG00000289407, TMEM69, MAST2, ENSG00000291138, ATPAF1, LINC00853, ENSG00000225506, ELAVL4, CDKN2C, ENSG00000290102, LINC01562, RNF11, TTC39A, OSBPL9, BTF3L4, ENSG00000233664, SCP2, ENSG00000264834, PODN, CZIB, CZIB-DT,
MAGOH, MAGOH-DT, ENSG00000230138, NDC1, AL357673.2, ACOT11, ENSG00000260971, PLPP3, OMA1, AL035411.3, ENSG00000237352, AL592431.2, AC093424.1, NFIA, NFIA-AS1, KANK4, MIR6068, ITGB3BP, EFCAB7, ENSG00000234784, DNAJC6, ENSG00000290094, ENSG00000289394, MIER1, SLC35D1,
SERBP1, GNG12-AS1, DEPDC1, DEPDC1-AS1, LRRC40, SRSF11, LRRIQ3, FPGT, FPGT-TNNI3K, AC099786.3, RABGGTB, AK5, ZZZ3, MIGA1, RNA5SP21, NEXN, NEXN-AS1, DNAJB4, AC103591.3, TTLL7, PRKACB, ENSG00000271576, RPF1, SPATA1, GNG5,
SSX2IP, LPAR3, SYDE2, BCL10, ENSG00000223653, DDAH1, AC092807.2, AC092807.3, SH3GLB1, CLCA4-AS1, LMO4, GBP2, LRRC8B, AL596214.1, ZNF326, ENSG00000228175, HFM1, CDC7, GFI1, EVI5, DIPK1A, ENSG00000289544, TMED5, CCDC18, DR1,
ENSG00000223745, ENSG00000224093, BCAR3, MIR760, AL049796.1, ABCD3, AC118469.2, F3, ENSG00000288736, SLC44A3-AS1, CNN3, ENSG00000235501, ALG14, AC092802.2, AL445218.1, LINC01787, PTBP2, DPYD, MIR137HG, SNX7, PLPPR5, PLPPR5-AS1, LOC124904580, PALMD, FRRS1,
AGL, SLC71A1, ENSG00000288826, DBT, ENSG00000230287, CDC14A, OLFM3, ENSG00000237460, PRMT6, SLC25A24, AL359258.2, ENSG00000280186, EEIG2, PRPF38B, ENSG00000290126, ENSG00000228665, TAF13, CELSR2, PSRC1, SORT1, ATXN7L2, CYB561D1, AMPD2, ENSG00000235045, GSTM3,
AHCYL1, AL160006.1, SLC6A17-AS1, RBM15, RBM15-AS1, SLC16A4, KCNA3, CEPT1, DRAM2, CHI3L2, CIMAP3, INKA2, INKA2-AS1, WNT2B, ST7L, CAPZA1, MOV10, RHOC, PPM1J, ENSG00000261595, ENSG00000224167, PHTF1, OLFML3, CSDE1, VANGL1,
AL136376.1, CD58, PTGFRN, AL157904.1, TTF2, CD101-AS1, MIR942, MAN1A2, WDR3, GDAP2, WARS2, WARS2-AS1, PHGDH, SEC22B, RNVU1-23, NBPF20, PDZK1, NUDT17, PIAS3, ANKRD35, ENSG00000244619, PEX11B, GNRHR2, CHD1L, RNVU1-21,
MIR5087, RNVU1-2, MIR6077, BOLA1, SV2A, MTMR11, OTUD7B, VPS45, ENSG00000285184, ENSG00000285554, RPRD2, ECM1, FALEC, ENSG00000203804, ENSG00000289457, RN7SL473P, RN7SL600P, MCL1, LOC107985203, GOLPH3L, CTSS, ARNT, MINDY1, CDC42SE1, GABPB2,
POGZ, CGN, CELF3, RIIAD1, MRPL9, OAZ3, TDRKH, TDRKH-AS1, AL450992.3, S100A10, AL450992.1, ENSG00000238279, S100A6, S100A4, S100A2, NPR1, GATAD2B, LOC101928059, DENND4B, ENSG00000289935, CRTC2, SLC39A1, MIR6737, AL358472.4, CREB3L4,
AL358472.3, ATP8B2, IL6R-AS1, AL162591.2, UBE2Q1, CHRNB2, LOC107985206, ADAR, KCNN3, PMVK, AL451085.1, SHC1, ENSG00000289103, SLC50A1, TRIM46, THBS3, RUSC1, RUSC1-AS1, RIT1, KHDC4, UBQLN4, LMNA, BGLAP, TSACC, CCT3,
MIR9-1HG, ENSG00000289593, GPATCH4, BCAN-AS2, AL590666.3, CRABP2, AL590666.1, MRPL24, HDGF, PRCC, AL590666.5, NTRK1, INSRR, MIR765, FCRL3-AS1, IFI16, OR10J6P, ENSG00000290105, TAGLN2, KCNJ10, IGSF8, DCAF8, DCAF8-DT, NHLH1, F11R,
TSTD1, ENSG00000270149, USF1, ENSG00000289121, ENSG00000228917, DEDD, PPOX, ENSG00000290115, B4GALT3, NDUFS2, ENSG00000289141, DUSP12, ENSG00000285636, UAP1, DDR2, RGS4, MGST3, Y_RNA, LINC01363, CD247, AL359962.3, CREG1, Z99943.1, ENSG00000250762, MPC2,
DCAF6, DPT, LINC00970, LOC101928596, ENSG00000285622, ENSG00000289466, BLZF1, NME7, SLC19A2, Z99572.1, FMO1, FMO4, PRRC2C, DNM3, MIR199A2, ENSG00000230630, C1orf105, SUCO, ZBTB37, GAS5, RABGAP1L, RABGAP1L-DT, RALGPS2, TOR3A, ABL2,
FAM163A, ENSG00000229407, LHX4, XPR1, KIAA1614, KIAA1614-AS1, STX6, RGS16, LINC01686, LAMC1, NMNAT2, ENSG00000289099, COLGALT2, TSEN15, SWT1, TRMT1L, IVNS1ABP, ENSG00000273004, ENSG00000228238, PTGS2, ENSG00000273129, PLA2G4A, ENSG00000228215, RGS2-AS1, RGS2,
RO60, UCHL5, B3GALT2, LOC105371672, ZBTB41, ENSG00000290127, DENND1B, LHX9, LOC124900414, CAMSAP2, TMEM9, IGFN1, PKP1, TNNT2, TNNI1, PHLDA3, CSRP1, CSRP1-AS1, NAV1, ENSG00000235121, IPO9, IPO9-AS1, SHISA4, RNPEP, ELF3,
ENSG00000232296, GPR37L1, PTPRVP, ENSG00000228288, AC098934.4, ACTG1P25, ENSG00000291234, KLHL12, PPFIA4, ENSG00000224671, MYBPH, LINC01353, ENSG00000288925, BTG2, SNRPE, AL592146.1, AL592114.3, PLEKHA6, PPP1R15B, ENSG00000288934, PIK3C2B, LRRN2, CNTN2, GYG2P2, TMCC2,
ELK4, SLC45A3, RAB29, AC119673.1, LOC124900428, EIF2D, IL19, CD46, ENSG00000203709, PLXNA2, ENSG00000224260, C1orf74, UTP25, SYT14, SERTAD4, ENSG00000203706, RNU5A-8P, AL034351.3, HHAT, RCOR3, RD3, AC105275.1, SLC30A1, AL356310.1, NEK2,
NEK2-DT, DTL, INTS7, PPP2R5A, LINC02608, NENF, LOC105372906, AC092803.1, AC092803.4, ATF3, FLVCR1, FLVCR1-DT, ANGEL2, RPL31P13, LINC00538, PROX1, PROX1-AS1, AC011700.1, PTPN14, KCNK2, ENSG00000232809, KCTD3, ESRRG, GPATCH2, SPATA17,
EPRS1, DUSP10, AL513314.1, HHIPL2, MIA3, LOC105372984, DISP1, CAPN2, TP53BP2, ENSG00000288999, NVL, WDR26, CNIH3, CNIH3-AS2, LBR, ENAH, ENSG00000289602, LOC102723834, AC099066.1, SRP9, PYCR2, ENSG00000255835, SDE2, ENSG00000289341, LINC01703,
MIXL1, LIN9, PARP1, ITPKB, PSEN2, ENSG00000288674, CTSBP1, CDC42BPA, ZNF678, LOC105373289, MIR5008, WNT9A, GJC2, IBA57, OBSCN-AS1, H2AC25, H2BC26, RNF187, ENSG00000279306, RNA5SP19, RHOU, CCSAP, RN7SKP276, ACTA1, ABCB10,
URB2, TAF5L, GALNT2, AGT, LOC124904546, FAM89A, TRIM67, GNPAT, FSAF1, DISC1, PCNX2, ENSG00000251508, RNU4-77P, TARBP1, ENSG00000289057, IRF2BP2, ENSG00000228044, LINC01132, ENSG00000289377, LNCATV, LINC01348, RBM34, ENSG00000289114, TBCE, LOC124904559,
GNG4, LYST, ENSG00000229291, NID1, ENSG00000235371, LGALS8, LGALS8-AS1, AL359921.2, ACTN2, MIR4428, AL359551.1, CHRM3, HMGCS1P1, FMN2, GREM2, FH, TUBB8P6, PLD5, ZBTB18, ENSG00000289055, AL590483.1, ADSS2, HNRNPU, BX323046.1, DRC8,
ENSG00000272195, SMYD3-AS1, SMYD3, TFB2M, CNST, AL591848.3, ENSG00000235021, SCCPDH, ENSG00000227953, AHCTF1, ZNF670-ZNF695, ZNF670, LINC02897, ENSG00000227671, ENSG00000290683, ZNF496, TRIM58, ENSG00000226191, ENSG00000289367, ZNF672, ZNF692, ZNF692-DT, AL392083.1, PFKP, PITRM1,
ENSG00000289882, ENSG00000289994, ENSG00000229672, AKR1E2, IL15RA, PFKFB3, PFKFB3-AS1, LINC00707, ENSG00000285988, GATA3, AL390835.1, ENSG00000289920, DHTKD1, CDC123, NUDT5, CCDC3, PHYH, ENSG00000226209, PRPF18, ENSG00000235410, FAM107B, CDNF, HSPA14, MSANTD7, SUV39H2,
ENSG00000272853, DCLRE1C, ACBD7, RPP38, RPP38-DT, NMT2, MINDY3, TRDMT1, VIM, ST8SIA6, STAM, STAM-DT, NSUN6, MALRD1-AS1, MLLT10, SKIDA1, DNAJC1, COMMD3, COMMD3-BMI1, AL158211.3, PIP4K2A, ENSG00000279029, ENKUR, THNSL1, ABI1,
ANKRD26, ACBD5, SVIL-AS1, LOC105376473, SVIL, ZNF438, AL359546.1, ZEB1, ZEB1-AS1, LOC124906892, ENSG00000234811, ITGB1-DT, PARD3, ENSG00000226386, ZNF25, ZNF25-DT, ZNF33A, ZNF37A, ENSG00000283930, LOC441666, ZNF33B, LOC105378268, LINC01518, LINC01264, CSGALNACT2,
CSGALNACT2-DT, LINC02633, ENSG00000285712, ZNF487, ENSG00000226808, DEPP1, MAPK8, ENSG00000279822, ARHGAP22, ENSG00000231906, DRGX, SLC18A3, IPMK, CISD1, TFAM, BICC1, PHYHIPL, FAM13C, SLC16A9, ANK3, ARID5B, ZNF365, ENSG00000285837, LOC283045, NRBF2,
JMJD1C, REEP3, AC022387.2, ENSG00000228065, ENSG00000277056, DNAJC12, MYPN, ATOH7, HNRNPH3, PBLD, RUFY2, DNA2, DDX50, AL596223.2, AIFM2, TYSND1, LRRC20, ADAMTS14, SGPL1, ENSG00000289738, PCBD1, LINC02622, UNC5B, SLC29A3, CDH23,
CDH23-AS1, C10orf105, PSAP, ENSG00000289592, CHST3, ASCC1, ANAPC16, DDIT4, DDIT4-AS1, MICU1, P4HA1, DNAJC9, DNAJC9-AS1, ENSG00000288559, BMS1P4-AGAP5, GLUD1P3, BMS1P4, ENSG00000290737, VCL, ADK, AP3M1, SAMD8, COMTD1, ZNF503-AS1, ZNF503,
ZNF503-AS2, AC010997.3, Metazoa_SRP, POLR3A, LINC00856, AC010163.1, AL583852.1, AL356753.1, ZMIZ1-AS1, ZCCHC24, PRXL2A, TSPAN14, SH2D4B, RN7SKP238, MIR346, WAPL, WAPL-DT, LDB3, BMPR1A, AC067750.1, MMRN2, MINPP1, MIR4678, ENSG00000286445, ATAD1,
CFL1P1, STAMBPL1, ACTA2, CH25H, LIPA, IFIT2, LOC124902477, IFIT5, ANKRD1, ENSG00000289512, PCGF5, PPP1R3C, FGFBP3, FGFBP3-AS1, IDE, KIF11, HHEX, EXOC6, SLC35G1, AL139124.1, TBC1D12, PDLIM1, SORBS1, ENTPD1-AS1, PIK3AP1,
LOC112268065, ARHGAP19, ARHGAP19-SLIT1, AL355490.2, RRP12, PGAM1, MMS19, ANKRD2, MARVELD1, CRTAC1, LOXL4, PYROXD2, SLC25A28, ENSG00000260475, COX15, CUTC, ENSG00000285932, DNMBP, CYP2C23P, ERLIN1, OLMALINC, ENSG00000289301, SLF2, AL138762.1, SEMA4G,
SFXN3, KAZALD1, ENSG00000288844, LBX1, POLL, DPCD, KCNIP2, PITX3, NFKB2, PSD, FBXL15, CUEDC2, ENSG00000166272, CNNM2, LOC107984265, NT5C2, INA, TAF5, CALHM2, ENSG00000234699, NEURL1, NEURL1-AS1, SH3PXD2A, GSTO2, ITPRIP,
XPNPEP1, MXI1, SMNDC1, SMC3, RBM20, ENSG00000289954, GPAM, TCF7L2, HABP2, ABLIM1, LOC101927692, TAF9BP2, ATRNL1, SHTN1, AC023283.1, AL139407.1, CACUL1, NANOS1, LINC03036, EIF3A, ENSG00000289126, DENND10, SFXN4, PLPP4, WDR11,
WDR11-DT, FGFR2, AC025947.1, TACC2, IKZF5, ACADSB, HMX2, CHST15, FAM53B, CTBP2, ADAM12, AL589787.2, C10orf90, PTPRE, GLRX3, BNIP3, AL451069.2, LINC02870, FUOM, ECHS1, PKP3, DEAF1, TMEM80, EPS8L2, SLC25A22,
PANO1, PIDD1, CD151, AP006621.1, POLR2L, TSPAN4, AP2A2, PRADX, TSPAN32, C11orf21, CD81, CD81-AS1, ENSG00000236710, OSBPL5, MRGPRE, ZNF195, PGAP2, RHOG, STIM1, STIM1-AS1, AC090587.2, MIR4687, SMPD1, TRIM3, TAF10,
MRPL17, SYT9, PPFIBP2, COX6CP5, LMO1, DENND2B, AKIP1, TMEM9B, ENSG00000254860, TMEM41B, IPO7, ENSG00000289518, LINC02709, SBF2, AC011092.3, ADM, AMPD3, RNF141, IRAG1-AS1, CTR9, EIF4G2, LOC101928053, LOC124902629, ENSG00000289919, AC124276.1,
AC009806.1, TEAD1, BTBD10, CYP2R1, LINC02751, ENSG00000254789, SNORD14B, SNORD14A, PIK3C2A, ABCC8, ENSG00000287898, SAAL1, ENSG00000255254, LDHAL6A, SPTY2D1, ZDHHC13, NAV2, ENSG00000270607, PRMT3, LINC01495, LOC105376588, SVIP, AC006299.1, BBOX1, CCDC34,
BDNF, PAX6, RCN1, WT1-AS, WT1, ENSG00000273677, ENSG00000278822, ENSG00000273908, ENSG00000276530, ENSG00000277119, EIF3M, QSER1, TCP11L1, C11orf91, CD59, ENSG00000284969, ABTB2, FJX1, LDLRAD3, MIR3973, ENSG00000280321, RAG1, TRAF6, ENSG00000280331, API5,
ALKBH3-AS1, AC087521.3, C11orf96, CD82, ENSG00000254427, AC018716.2, SLC35C1, CRY2, MAPK8IP1, ENSG00000289990, CREB3L1, MDK, PACSIN3, NR1H3, ACP2, SLC39A13, SLC39A13-AS1, PSMC3, AC090559.2, PTPMT1, PTPRJ, APLNR, CNOT12, TIMM10, MIR130AHG,
YPEL4, SELENOH, ENSG00000254732, ZFP91, ENSG00000255073, ENSG00000289621, FAM111B, ENSG00000289635, FAM111A, FAM111A-DT, LOC100422399, LINC02739, ENSG00000255139, PTGDR2, TMEM132A, ENSG00000256196, VWCE, CPSF7, SDHAF2, ENSG00000256591, LOC105369329, LRRC10B, MIR4488, AP003559.1, LOC101927495,
FADS2, FADS1, BEST1, ENSG00000289562, MTA2, B3GAT3, GANAB, INTS5, BSCL2, STX5, STX5-DT, TEX54, WDR74, SLC3A2, CHRM1-AS1, CHRM1, ENSG00000285388, ZFTA, SPINDOC, MARK2, RCOR2, COX8A, ENSG00000256100, AP006333.2, TRPT1,
NUDT22, DNAJC4, VEGFB, AP001453.1, FKBP2, LOC114841035, ESRRA, CDC42BPG, EHD1, PPP2R5B, BATF2, ARL2, ARL2-SNX15, VPS51, TM7SF2, AP003068.1, SYVN1, CAPN1, CAPN1-AS1, POLA2, ENSG00000285816, AP000944.6, CDC42EP2, SLC25A45, FRMD8,
NEAT1, ENSG00000278144, ENSG00000290057, ENSG00000277599, ENSG00000278050, ENSG00000289883, ENSG00000279243, AP000769.6, ENSG00000290061, MALAT1, TALAM1, LTBP3, ENSG00000279093, FAM89B, SIPA1, RELA, RELA-DT, AP001266.2, AP5B1, MUS81, CFL1, CCDC85B, BANF1, EIF1AD, GAL3ST3,
PACS1, AP006287.2, CNIH2, ENSG00000245156, AP001107.2, AP001107.3, ENSG00000289560, CD248, RIN1, B4GAT1, B4GAT1-DT, MRPL11, PELI3, DPP3, ENSG00000255517, ZDHHC24, ACTN3, CCS, CCDC87, SPTBN2, LRFN4, PC, SYT12, KDM2A, ANKRD13D,
AP001885.2, POLD4, RAD9A, RPS6KB2, TMEM134, CDK2AP2, GSTP1, NDUFV1, NDUFV1-DT, ENSG00000231793, ALDH3B1, TCIRG1, ENSG00000289908, MIR6753, AP002807.1, C11orf24, LOC105369363, MRGPRF, ENSG00000255606, CCND1, LTO1, FADD, CTTN, ENSG00000246889, DHCR7,
DHCR7-DT, RNF121, XNDC1N, XNDC1N-ZNF705EP-ALG1L9P, FOLR1, PHOX2A, CLPB, ENSG00000238048, PDE2A, PDE2A-AS1, ARAP1, STARD10, P2RY6, ARHGEF17, ARHGEF17-AS1, RELT, PLEKHB1, RAB6A, AP002770.1, MRPL48, PAAF1, COA4, UCP2, AP003717.4, PGM2L1,
AP001372.1, AP001085.1, MIR548AL, LIPT2, LIPT2-AS1, ENSG00000227615, SPCS2, XRRA1, ENSG00000255136, MIR326, AP001922.6, UVRAG, ENSG00000255507, AP000785.1, THAP12, GVQW3, LRRC32, AP003119.1, TSKU, TSKU-AS1, CAPN5, MYO7A, GDPD4, GAB2, NARS2,
PRCP, DDIAS, RAB30, PCF11, CCDC90B, ENSG00000255234, CCDC89, SYTL2, CCDC83, ENSG00000279742, PICALM, PRSS23, CTSC, LOC101929174, NAALAD2, CHORDC1, ENSG00000280367, ENSG00000255187, AP003718.1, CEP295, PANX1, ENSG00000250519, MRE11, ANKRD49, FUT4,
AMOTL1, SRSF8, ENSG00000245552, FAM76B, CEP57, MTMR2, MAML2, ARHGAP42, ARHGAP42-AS1, ENSG00000270868, BIRC3, TMEM123, DYNC2H1, PDGFD, CASP4, AASDHPPT, KBTBD3, GUCY1A2, SLC35F2, RAB39A, CUL5, AP003307.1, ACAT1, AP002433.1, RNA5SP349,
ZC3H12C, RDX, FDX1, TIMM8B, SDHD, ENSG00000255292, AP003100.2, ENSG00000288070, ENSG00000227487, RBM7, C11orf71, ENSG00000255663, REXO2, AP003174.1, ENSG00000246100, ENSG00000236437, ZPR1, APOC3, ENSG00000235910, SIDT2, PCSK7, RNF214, AP000757.2, IL10RA, KMT2A,
TMEM25, TTC36-AS1, ARCN1, PHLDB1, ENSG00000255239, BCL9L, MIR4492, CENATAC, ENSG00000255121, RPS25, TRAPPC4, ENSG00000283704, HMBS, DPAGT1, ENSG00000289124, USP2-AS1, USP2, ENSG00000254892, ENSG00000263873, THY1, ENSG00000289553, NECTIN1-AS1, NECTIN1, ENSG00000254854, LOC124902771,
AP001360.3, TRIM29, OAF, GRIK4, LOC101929227, SC5D, MIR100HG, SNORD14E, SNORD14C, SNORD14D, HSPA8, CLMP, GRAMD1B, SCN3B, VWA5A, ESAM-AS1, ENSG00000254943, CCDC15, CCDC15-DT, ENSG00000255027, AP000842.1, RPUSD4, SIRAL1, ENSG00000257271, LINC02098,
ENSG00000289398, ENSG00000289093, ENSG00000288975, KCNJ5-AS1, PRDM10, PRDM10-DT, ZBTB44-DT, ZBTB44, IGSF9B, JAM3, VPS26B, NCAPD3, THYN1, ACAD8, SLC6A12, FBXL14, WNT5B, LRTM2, ENSG00000151067, AC005293.1, LOC124902860, AC005912.2, CRACR2A, ENSG00000283138, ENSG00000272921,
NTF3, CD9, PLEKHG6, RN7SL391P, TAPBPL, CD27-AS1, VAMP1, NCAPD2, MRPL51, IFFO1, LPAR5, ZNF384, ENSG00000289303, PIANP, COPS7A, AC125494.3, ENSG00000288814, MLF2, PTMS, GPR162, CDCA3, USP5, LRRC23, ENSG00000111671, RPL13P5,
U47924.1, C1RL, C1RL-AS1, CLSTN3, AC018653.3, AC018653.4, PEX5, AC018653.1, RPS20P29, SLC2A14, ENSG00000290484, NECAP1, ENSG00000279865, ENSG00000256004, PHC1, AC006581.2, AC006581.1, GABARAPL1, ETV6, BORCS5, LOH12CR2, CREBL2, APOLD1, GPRC5A, AC022276.1,
ATF7IP, ENSG00000244573, ENSG00000290040, H4C16, ART4, MGP, ERP27, RERG-AS1, DERA, ZKSCAN7P1, AEBP2, PDE3A, SPX, LDHB, ENSG00000285854, KCNJ8, CMAS, ST8SIA1, C2CD5, ENSG00000250166, LINC02955, BCAT1, ENSG00000255921, RASSF8, SSPN,
AC022509.4, ENSG00000255968, ITPR2, MED21, PPFIBP1, KLHL42, MANSC4, AC009511.2, CCDC91, AC022364.1, AC012150.1, AC012150.2, FAR2-AS1, TMTC1, CAPRIN2, LINC00941, AC010198.1, FGD4, RNU6-494P, YARS2, AC087588.3, PKP2, CPNE8, ENSG00000257718, KIF21A,
ABCD2, CNTN1, YAF2, PPHLN1, PRICKLE1, ENSG00000240759, TMEM117, SCAF11, ENSG00000289046, SLC38A2, SLC38A4-AS1, AC025031.4, ENSG00000257906, AC004241.4, AC004466.2, TMEM106C, ENSG00000279840, PFKM, ASB8, CCDC184, ADCY6, ADCY6-DT, CACNB3, ARF3, ENSG00000272822,
DDN, DDN-AS1, PRKAG1, TUBA1A, ENSG00000291295, PRPH, DNAJC22, PRPF40B, FMNL3, NCKAP5L, BCDIN3D-AS1, FAIM2, AQP2, AQP5-AS1, AQP6, ASIC1, LIMA1, LARP4, DIP2B, TMT1A, ENSG00000289695, LETMD1, POU6F1, SLC4A8, GALNT6,
ACVRL1, TAMALIN, NR4A1AS, ATG101, KRT80, AC121757.1, KRT4, KRT8, KRT18, EIF4B, TNS2, TNS2-AS1, IGFBP6, CSAD, ZNF740, SLC61A1, MYG1, MYG1-AS1, AAAS, PRR13, ENSG00000257379, MAP3K12, TARBP2, AC023509.3, ATF7,
ATF7-NPFF, AC076968.1, HOXC10, ENSG00000251151, ENSG00000273049, HOXC4, ENSG00000273046, HOXC6, CBX5, NFE2, COPZ1, MIR148B, ENSG00000258086, AC079313.2, ENSG00000289854, ITGA5, TMT1B, RDH5, CD63, CD63-AS1, PYM1, RAB5B, RPS26, AC034102.3, ERBB3,
ZC3H10, MYL6, MYL6B-AS1, COQ10A, CS, ENSG00000257303, ENSG00000144785, CNPY2, STAT2, AC024884.2, SPRYD4, BAZ2A, TAC3, COXFA4L2, LOC124902947, ARHGAP9, MARS1, MBD6, DDIT3, DCTN2, ARHGEF25, OS9, AGAP2-AS1, CDK4, MARCHF9,
CYP27B1, TSFM, ENSG00000257953, CTDSP2, LINC03235, SLC16A7, PPM1H, SRGAP1, AC020611.2, KICS2, ENSG00000243024, XPOT, RASSF3, RNA5SP362, TMBIM4, ENSG00000228144, HELB, DYRK2, AC078777.1, MDM2, YEATS4, BEST3, CNOT2, PRANCR, TSPAN8,
LGR5, PHLDA1, PHLDA1-AS1, NAP1L1, BBS10, ZDHHC17, E2F7, NAV3, ENSG00000257564, AC068993.2, SYT1, METTL25, CCDC59, TMTC2, AC091214.1, RPL6P25, AC093025.1, SLC6A15, AC079598.1, RNU7-120P, AC010201.3, ENSG00000279939, ATP2B1, ATP2B1-AS1, LUM,
LINC01619, EEA1, LINC02412, MRPL42, SOCS2, RN7SL630P, PLXNC1, PLXNC1-AS1, AC073655.3, MIR5700, ENSG00000257847, VEZT, FGD6, ENSG00000289510, AMDHD1, CCDC38, RN7SKP11, RNU4-41P, LINC02453, CHPT1, AC010205.1, RPL9P24, WASHC3, IGF1, AC026108.2,
C12orf42, HSP90B1, TTC41P, MIR3652, UQCC6, GLT8D2, HCFC2, NFYB, TXNRD1-AS1, CHST11, ENSG00000258111, SLC41A2, ALDH1L2, NUAK1, AC079174.1, POLR3B, MTERF2, ABTB3, PRDM4, WSCD2, CMKLR1, AC008119.1, TMEM119, CORO1C, SSH1,
SVOP, ENSG00000279630, ALKBH2, AC007637.1, KCTD10, MVK, MMAB, RN7SKP250, FAM222A, AC084876.1, GIT2, ENSG00000286220, ENSG00000290863, ARPC3, GPN3, FAM216A, PPP1CC, ENSG00000279925, PHETA1, LINC02356, SH2B3, ATXN2, ATXN2-AS, ENSG00000257767, ERP29,
TMEM116, TRAFD1, RPH3A, OAS3, CFAP73, DRC10, TPCN1, PLBD2, SDSL, AC078880.2, AC079384.2, LINC00173, AC125603.3, HRK, AC083806.2, WSB2, TAOK3, SRRM4, LOC105370024, HSPB8, LINC00934, PRKAB1, PRKAB1-AS1, CIT, BICDL1,
RPLP0, PXN-AS1, RPS20P31, RNU4-1, DYNLL1, NRAV, CABP1, MLEC, SPPL3, ENSG00000279001, P2RX7, CAMKK2, ANAPC5, LOC124903037, KDM2B, ENSG00000256742, ORAI1, TMEM120B, AC084018.1, AC084018.2, LINC01089, LINC02985, LRRC43, DIABLO, LOC128125816,
ENSG00000257097, CLIP1, ZCCHC8, AC127002.2, CCDC62, HIP1R, ABCB9, ARL6IP4, MTRFR, CDK2AP1, KMT5A, RILPL2, SNRNP35, RILPL1, ATP6V0A2, ENSG00000178882, ENSG00000255965, LOC105370047, ENSG00000279527, ENSG00000279071, LOC124903045, AACS, TMEM132B, SLC15A4, RIMBP2,
ENSG00000279650, ENSG00000279283, AC137590.2, EP400P1, NOC4L, DDX51, FBRSL1, PGAM5, RNA5SP379, ZNF26, IFT88, LOC105370103, IL17D, AL161772.1, EEF1AKMT1, SACS, LINC00327, TNFRSF19, MIPEP, PCOTH, CDK8, USP12, RASL11A, LNX2, ENSG00000186184,
PAN3, SLC46A3, KATNAL1, LINC00426, HMGB1, AL353648.1, USPL1, TEX26-AS2, ENSG00000286286, HSPH1, FRY, ENSG00000237637, BRCA2, ZAR1L, PDS5B, STARD13, ENSG00000234535, NBEA, MAB21L1, RFXAP, ALG5, EXOSC8, TRPC4, ENSG00000287477, UFM1,
LINC00571, PROSER1, NHLRC3, MRPS31, WBP4, ENSG00000233821, LOC105370185, TPT1, ENSG00000170919, SLC25A30, ENSG00000251015, SUCLA2, NUDT15, MED4, ITM2B, FNDC3A, AL161421.1, CDADC1, ENSG00000288743, CAB39L, SETDB2, PHF11, RCBTB1, ENSG00000277752, ENSG00000176124,
DLEU2, ENSG00000275559, ENSG00000276089, AL137060.3, RNASEH2B, ENSG00000233672, INTS6-AS1, DHRS12, ENSG00000231856, NEK5, LOC101929657, VPS36, ENSG00000290856, RNA5SP30, LINC01074, PCDH9, AL353660.1, ENSG00000289644, SSR1P2, ENSG00000223880, TBC1D4, UCHL3, ENSG00000261553, SLAIN1, MIR3665,
EDNRB, OBI1-AS1, POU4F1, LINC00564, SLITRK5, MIR4500HG, MIR17HG, GPC6, AL354811.1, ENSG00000289878, GPR180, DZIP1, DNAJC3, DNAJC3-DT, UGGT2, ENSG00000234267, MBNL2, IPO5, FARP1, MIR3170, STK24, ENSG00000224418, DOCK9, UBAC2, UBAC2-AS1,
ENSG00000285448, TMTC4, ENSG00000289594, ITGBL1, ENSG00000229975, BIVM, POGLUT2, BIVM-ERCC5, ERCC5, DAOA-AS1, ARGLU1, AL359436.1, LIG4, ENSG00000229792, ENSG00000279237, COL4A2, COL4A1, RAB20, NAXD, NAXD-AS1, ARHGEF7, AL353704.1, ATP11A, ENSG00000274922, MCF2L,
PCID2, CUL4A, ADPRHL1, ATP4B, ENSG00000260910, CDC16, TEP1, OSGEP, APEX1, PIP4P1, PNP, ANG, RNASE4, ENSG00000259171, NDRG2, AL161668.1, HNRNPC, SUPT16H, LOC107984643, CHD8, SALL2, TRAV35, TRD-AS1, TRAJ50, TRAJ49,
TRAJ48, TRAJ33, TRAJ32, TRAJ28, TRAJ27, TRAJ7, TRAJ4, TRAJ3, ABHD4, AC243965.2, SLC7A7, ENSG00000237054, AJUBA, ENSG00000258457, ENSG00000259132, ENSG00000280129, CDH24, LOC105370705, SLC7A8, RNU6-1138P, RNF212B, ENSG00000270433, BCL2L2, PPP1R3E, BCL2L2-PABPN1,
SLC22A17, NRL, PCK2, DCAF11, EMC9, TM9SF1, ENSG00000288820, RABGGTA, AL096870.6, AL096870.8, NFATC4, CBLN3, SDR39U1, ENSG00000258744, AP4S1, STRN3, HEATR5A, HEATR5A-DT, DTD2, ENSG00000203546, ENSG00000258474, RNU6-7, AL161665.2, AL136298.1, AL161851.2,
EGLN3, SPTSSA, SNX6, BAZ1A-AS1, BAZ1A, SRP54, ENSG00000258704, PPP2R3C, PRORP, ENSG00000258790, BRMS1L, AL162311.3, LINC00609, MBIP, AL132857.1, LINC00639, TRAPPC6B, FBXO33, LOC105370460, KLHL28, TOGARAM1, LRR1, RPS29, RPL36AL, MGAT2,
DNAAF2, KLHDC2, RN7SL3, ARF6, ENSG00000214900, ENSG00000289531, SOS2, L2HGDH, DMAC2L, SAV1, ENSG00000289866, NIN, ENSG00000258711, ENSG00000258537, RNU6-1291P, NID2, PSMC6, STYX, GNPNAT1, GNPNAT1-DT, FERMT2, AL352979.4, ENSG00000258503, AL365295.1, BMP4,
CDKN3, GMFB, GCH1, SOCS4, WDHD1, MAPK1IP1L, LGALS3, KTN1, KTN1-AS1, AP5M1, EXOC5, NAA30, CCDC198, PSMA3, ARID4A, PSMA3-AS1, TIMM9, KIAA0586, GPR135, L3HYPDH, JKAMP, PCNX4, PCNX4-DT, PPM1A, SIX1,
SIX4, HIF1A, ENSG00000258777, ENSG00000186369, AL390816.2, SGPP1, ESR2, MTHFD1, ENSG00000234911, AKAP5, ZBTB25, ZBTB1, PLEKHG3, SPTB, ENSG00000288779, CHURC1-FNTB, CHURC1, RAB15, MIR4708, ATP6V1D, EIF2S1, ARG2, ENSG00000289626, ACTN1, ENSG00000289180,
DCAF5, EXD2, SUSD6, SRSF5, SNORD56B, AL392024.1, DCAF4, AC005280.1, MIR4505, ALDH6A1, LIN52, ABCD4, ENSG00000258425, YLPM1, PGF, ACYP1, ZC2HC1C, TMED10, AL691403.2, AF111167.1, ENSG00000289340, FOS, TGFB3, GPATCH2L, AC016526.4,
VASH1, AF111169.2, LINC01629, AC007686.4, IRF2BPL, AC007686.3, ENSG00000289347, LINC02288, ZDHHC22, AC007375.3, TMEM63C, ENSG00000201384, NGB, POMT2, GSTZ1, TMED8, SAMD15, ISM2, SNW1, SLIRP-OT1, STON2, ENSG00000258675, GALC, AL162171.1, PTPN21,
AL121768.1, ENSG00000283627, ENSG00000258380, FOXN3, FOXN3-AS1, CALM1, LINC00642, LINC02317, AL096869.3, AL139193.1, DGLUCY, GPR68, PPP4R3A, FBLN5, SYNE3-AS1, SNHG10, SCARNA13, GLRX5, C14orf132, BDKRB2, ENSG00000258691, ENSG00000258793, PAPOLA, ENSG00000260806, AL137786.3,
CYP46A1, EML1, EVL, MIR151B, DEGS2, AL157871.2, WARS1, WDR25, RN7SKP92, BEGAIN, ENSG00000289278, MEG3, RTL1, ENSG00000225746, DIO3OS, ENSG00000258404, PPP2R5C, ENSG00000259088, AL137779.1, DYNC1H1, HSP90AA1, ZNF839, CINP, TECPR2, ANKRD9,
MIR4309, LINC02323, TRAF3, EXOC3L4, TNFAIP2, ENSG00000289917, MARK3, TRMT61A, ENSG00000260285, AL049840.5, PPP1R13B, PPP1R13B-DT, KIF26A, ENSG00000258748, ENSG00000289840, LINC02691, AL512357.2, RNU6-684P, AL583722.3, MIR4710, INF2, ADSS1, AL583722.2, AKT1, ZBTB42,
CDCA4, NUDT14, ENSG00000257622, BTBD6, BRF1, PACS2, ENSG00000279495, AL928654.2, CRIP2, CRIP1, ENSG00000257341, TEDC1, NIPA1, NIPA2, GABRB3, FMN1, LOC105370759, ENSG00000288726, SLC12A6, LPCAT4, TUBAP11, ZNF770, ENSG00000280396, DPH6, DPH6-DT,
LINC01852, RASGRP1, ENSG00000175779, ENSG00000259269, ENSG00000276107, FSIP1, LOC105370941, GPR176, GPR176-DT, BMF, ENSG00000137843, PAK6-AS1, ANKRD63, CCDC9B, DISP2, ENSG00000289148, AC013356.4, CHST14, CCDC32, RAD51, RAD51-AS1, RMDN3, GCHFR, C15orf62, ENSG00000251161,
DLL4, CHAC1, EXD1, CHP1, OIP5, NUSAP1, NDUFAF1, LTK, TYRO3, ENSG00000259838, SPTBN5, EHD4, PLA2G4E-AS1, RNU6-188P, ZNF106, SNAP23, AC090510.2, AC090510.4, TUBGCP4, ZSCAN29, TP53BP1, MAP1A, SERF2, MFAP1, FRMD5,
GOLM2, ENSG00000289277, SPG11, SORD, AC051619.4, SHF, AFG2B, SLC12A1, MYEF2, CTXN2, FBN1, FBN1-DT, SHC4, EID1, SECISBP2L, MIR4716, GABPB1-IT1, GABPB1, ENSG00000244879, SPPL2A, MIR4713, GLDN, SCG3, ENSG00000259296, TMOD3,
MAPK6, LEO1, AC023906.3, GNB5, ENSG00000259577, MYO5C, MYO5A, ARPP19, ATOSA, RSL24D1, RAB27A, AC018926.2, DNAAF4, DNAAF4-CCPG1, PYGO1, ENSG00000285805, PRTG, TCF12, ENSG00000285253, TCF12-DT, HNRNPA3P11, CGNL1, AC025271.4, POLR2M, MINDY2,
MINDY2-DT, RNF111, BNIP2, ENSG00000259238, ANXA2, RORA, AC009560.1, ENSG00000259591, AC107905.1, ENSG00000259564, VPS13C, ENSG00000259251, C2CD4A, ENSG00000259466, ENSG00000259370, TPM1, ENSG00000259498, USP3, AC007950.2, MIR422A, SNX22, LOC124900364, TRIP4, AC100830.2, AC100830.3,
AC069368.2, ANKDD1A, SLC51B, AC013553.3, CILP, PARP16, DENND4A, ENSG00000289992, DIS3L, DIS3L-AS1, MAP2K1, SNAPC5, SMAD3, SMAD3-AS1, AAGAB, IQCH, RNU6-1, CLN6, ENSG00000260007, ITGA11, CORO2B, ENSG00000271232, ANP32A, ENSG00000245750, LINC02205,
UACA, THSD4, CT62, ENSG00000260173, PKM, ARIH1, ENSG00000261423, NPTN-IT1, LOXL1, ISLR, STRA6, AC023300.1, AC090826.2, ENSG00000286696, SEMA7A, ARID3B, CSK, MIR4513, ENSG00000261606, COX5A, SCAMP5, PPCDC, PRMT2IP, MAN2C1, ENSG00000260274,
AC105137.2, SIN3A, SNUPN, ENSG00000260235, SNX33, IMP3, UBE2Q2, NRG4, AC027243.2, SCAPER, SH2D7, CHRNA5, ENSG00000259555, ENSG00000238166, LOC646938, ADAMTS7, MORF4L1, MINAR1, ST20-MTHFS, ENSG00000288604, ZFAND6, EFL1, ZSCAN2, ENSG00000176700, ENSG00000291159,
AC115102.1, ZNF592, ENSG00000286505, PDE8A, ENSG00000291212, ENSG00000259416, MRPS11, MRPL46, LINC01586, ISG20, HAPLN3, ENSG00000261549, ENSG00000260123, ABHD2, AC013565.3, POLG, POLG-DT, MIR9-3HG, AC133637.2, KIF7, MESP2, ANPEP, IDH2, GDPGP1, CIB1
